Set: PMC6930440-jcav11p0520s3.xlsx-MI Vs FG-Unnamed 0 MITF
Species: Homo sapiens
Database: Enrichr library Rummagene transcription factors
Study: PMC6930440
Set type: gene sets mined from supplementary tables of open-access papers
Resource: https://rummagene.com/

Genes (473):
ABCC3, ACTRT3, ADARB2, ADGRE1, ADGRG3, ADGRG5, ADGRL3, ADORA2A, AFAP1, AGMO, AK5, ALDH9A1, ALLC, APLP2, APP, AQP5, ARID5A, ARSJ, ASIC3, ASTL, ATP11A, ATP1A1, ATP2B1, ATP7B, B4GALNT2,
B4GALNT4, BMP10, BPHL, BPIFB6, BRIP1, BSND, BTG2, C1QB, C2CD4A, C5AR1, C5AR2, CABP2, CACNA1G, CACNA2D1, CADPS, CAMKV, CAMP, CAND2, CAPN6, CBX2, CCDC87, CCDC9B, CCNO, CD300LF, CD79A,
CD82, CECR2, CENPV, CES3, CFC1, CFC1B, CHEK1, CHRDL2, CHRNA5, CHST11, CHST12, COL11A2, COL26A1, COL9A3, COX4I2, CPD, CPT1A, CRACR2A, CROT, CSF2RB, CSF3, CSF3R, CUX2, CYP2B6, DACT2,
DCAF12L1, DCAF12L2, DDC, DDIT4L, DDX50, DEFB124, DERL3, DIPK1C, DIRAS2, DLL3, DOC2A, DOK3, DPH6, DPP4, DTWD2, DUOX2, DUOXA1, DUOXA2, DUSP4, DYNC2H1, ECHDC3, EFS, EGR4, EID2B, ELL2,
EMC10, ENTPD5, EPCAM, EPHX3, EPO, ERN2, ESR1, EXOC6, FAM135A, FAM162B, FAM167B, FAM178B, FBP1, FCGR3A, FCGR3B, FCGRT, FCN1, FCN2, FGF12, FGF17, FGF22, FGF3, FKBP11, FLNB, FMO5,
FOLH1, FOLH1B, FPR1, FTH1P19, FTHL17, FZD9, GALNT3, GALNT7, GALR3, GARIN5B, GAS1, GATM, GCH1, GDF5, GHRL, GJB5, GLCCI1, GP1BB, GPC2, GPD1L, GPNMB, GPR152, GPR3, GPR6, GPRIN1,
GPSM3, GRIN1, GRM4, HCN2, HDAC7, HES5, HEXB, HGSNAT, HHIP, HIBCH, HK3, HLA-DOB, HMGCLL1, HNRNPAB, HOXA2, HOXA6, HS3ST4, HS6ST3, HSD17B14, HSPB7, HTR1A, ICAM4, IFFO2, IFITM2, IFITM3,
IFITM5, IFNA1, IFNA10, IFNA13, IFNA14, IFNA16, IFNA17, IFNA2, IFNA21, IFNA4, IFNA5, IFNA6, IFNA7, IFNA8, IFNL1, IFNL2, IFNL3, IGFLR1, IL17RB, IL19, INHBC, INSM2, IRF7, IRX2, ISG15,
ISLR2, ITGA7, ITPRID1, IVL, KCNA6, KCNK12, KCNMB3, KCNN3, KCNN4, KIF16B, KLHL17, LAX1, LCE3A, LCE3B, LCE3C, LCE3D, LCE3E, LCN15, LCN2, LGR4, LGR5, LHFPL5, LILRA1, LILRA2, LILRA3,
LILRA4, LILRA6, LILRB1, LILRB2, LILRB5, LKAAEAR1, LMAN1L, LRFN2, LRRC4B, LRRCC1, LRRFIP1, LY6G5C, LY6G6D, LY6H, LY96, LYPD2, MAGEA1, MAGEA10, MAGEA11, MAGEA12, MAGEA2, MAGEA2B, MAGEA3, MAGEA4, MAGEA6,
MAGEA8, MAGEA9, MAGEA9B, MAMDC2, MATN2, MBOAT2, MCM5, MEI1, MEIS1, MEIS2, MGP, MGST2, MIXL1, MMP1, MMP25, MMP28, MND1, MPIG6B, MRGPRE, MS4A8, MSH2, MSH3, MTAP, MUC6, MUCL3,
MYH6, MYL11, MYO15B, MYO1D, MYO5C, MZB1, NATD1, NCF1, NCF1B, NCF1C, NEU1, NEU4, NHLRC4, NKAIN4, NMU, NODAL, NPNT, NR2C1, NRROS, NT5M, NTN3, NUDT18, NXNL2, OBI1, OCSTAMP,
OLFML2B, OLIG1, OPCML, OR1S1, OR1S2, OR52B2, OTC, OTUD6A, OTX1, OXCT2, P2RY6, PAM, PCDHB13, PCDHB14, PCDHB8, PDILT, PDK1, PIBF1, PIK3R6, PILRB, PIM2, PIWIL4, PKDCC, PLA2G2F, PLBD1,
PLD6, PLEKHA5, PLEKHO2, PLXNA2, PNOC, POLR1G, POU5F1, POU5F1B, PRB1, PRB2, PRB3, PRB4, PREP, PRH1, PRH2, PRIM1, PRKAG3, PROM1, PSMB11, PTGFRN, PYGL, QPRT, RAB31, RAMP1, RAPGEFL1,
RAPSN, RBMXL2, RD3, REC8, REEP3, RENBP, RFX6, RHBDD3, RHBDF2, RIMS4, RND3, RNF125, RNF148, RNLS, RPL13, RPL22, RTL5, RUNX2, RYR2, SBK2, SCGB3A1, SCT, SDS, SEC14L1, SEMA4D,
SERPINB3, SERPINB4, SERPINB5, SH2B2, SH2B3, SHH, SHISA6, SLC11A1, SLC17A5, SLC30A3, SLC35A1, SLC39A11, SLC44A1, SLC49A3, SLC4A4, SLC9A3, SLITRK6, SMCO4, SMIM14, SNX18, SNX20, SORL1, SOWAHD, SOX30, SP9,
SPATA18, SPATA6, SPHK1, SPI1, SPINT2, SPTBN2, SPTBN4, SRGAP1, SRMS, SUDS3, SUSD5, SYNGR3, TBC1D32, TCAP, TENT5C, TESK2, TFDP1, TFDP3, TGOLN2, TLCD3B, TLN2, TMC7, TMEM132A, TMEM144, TMEM168,
TMEM198, TMEM215, TMEM255B, TMEM88, TMPRSS4, TRIM43, TRIM43B, TRIM49, TRIM49B, TRIM49C, TRIM49D1, TRIM49D2, TRIM51, TRIM51G, TRIM64, TRIM64B, TRIM64C, TRIM77, TSSK6, TTLL5, TYMP, TYROBP, UGT2B10, UGT2B11, UGT2B15,
UGT2B17, UGT2B28, UGT2B4, UGT2B7, ULBP1, ULBP2, ULBP3, UPK1B, USP35, UST, UTS2R, UXS1, VIL1, WDR86, WNT9B, XDH, ZBP1, ZC3H10, ZFR2, ZMAT3, ZNF462, ZXDA, ZXDB
